Cell type: Plasmacytoid dendritic cell(pDC), Kidney
Species: Homo sapiens
Database: CellMarker 2.0
Cell Ontology: CL:0000784
Papers: Kidney dendritic cells: fundamental biology and functional roles in health and disease. Nature reviews. Nephrology 2020 (PMID 32372062) | A Novel Inflammatory Dendritic Cell That Is Abundant and Contiguous to T Cells in the Kidneys of Patients With Lupus Nephritis. Frontiers in immunology 2021 (PMID 33659005) | Multiplexed droplet single-cell sequencing (Mux-Seq) of normal and transplant kidney. American journal of transplantation : official journal of the American Society of 2021 (PMID 34687145) | How Many Cell Types Are in the Kidney and What Do They Do. Annual review of physiology 2021 (PMID 34843404)
Tissue: Kidney
Condition: normal

Marker genes (14):
- BCL11A (BCL11 transcription factor A): review (PMID 34843404)
- CCR9 (C-C motif chemokine receptor 9): review (PMID 34843404)
- Cd209d: review (PMID 34843404)
- CLEC4C (C-type lectin domain family 4 member C): reported as BDCA2; review (PMID 32372062)
- CLIC3 (CLIC family member 3): experiment (PMID 34687145)
- COX6A2 (cytochrome c oxidase subunit 6A2): review (PMID 34843404)
- IL3RA (interleukin 3 receptor subunit alpha): reported as CD123; experiment (PMID 33659005)
- LAIR1 (leukocyte associated immunoglobulin like receptor 1): review (PMID 34843404)
- LILRA4 (leukocyte immunoglobulin like receptor A4): experiment (PMID 34687145)
- LY6D (lymphocyte antigen 6 family member D): review (PMID 34843404)
- RNASE6 (ribonuclease A family member 6): review (PMID 34843404)
- RUNX2 (RUNX family transcription factor 2): review (PMID 34843404)
- SELL (selectin L): review (PMID 34843404)
- Siglech: review (PMID 34843404)
